# uroporphyrinogen decarboxylase activity

Organism: Candida tropicalis MYA-3404
Source: Gene Ontology annotations
Aspect: molecular function
Evidence codes: IEA electronic annotation

Catalysis of the reaction: uroporphyrinogen-III = coproporphyrinogen + 4 CO2.

Genes annotated directly (1):
- CTRG_02022 (uroporphyrinogen decarboxylase): enables, IEA

Identifier: GO:0004853
Parent terms: is a carboxy-lyase activity
